Organism: Homo sapiens
Source: ChEA3 tissue library, skin
Content: genes co-expressed with the factor in samples of this tissue

Co-expressed genes (300):
CTD-2012B7.1, ATOH1, KRT20, USH2A, LHX3, HEPACAM2, NHLH1, RP5-875O13.7, SEZ6L, POU4F3, USH1C, RP4-669B10.6, MYO15A, ESRRG, SCGN, TMEM74, SYN2, INSM1, SLC6A3, UBE2MP1, ATP2B3, TMEM132E, ENTPD8, CCER2, KCNH6,
CRYBA2, CNTN2, HPCA, DACH1, RP11-93O17.1, NRXN1, GM2AP1, AF228730.13, REXO1L8P, GPR6, AKAIN1, TP73, RBFOX1, CBFA2T3, IGLCOR22-2, VN1R34P, GABRD, RCC2P5, CTD-3187F8.12, MTATP6P20, NEUROD6, KCNH7, CPLX2, GFI1, GRAMD4P1,
RP11-478B11.2, CD5L, TRBV25OR9-2, RP11-272P10.3, RCC2P3, CNR1, PCP4, CIMIP2C, RP11-49P4.7, NSG2, GEMIN8P3, SLIT1, DUSP5P2, TRBV24OR9-2, RXFP3, KRTAP10-13P, SPIC, SYT13, TAC3, PPP3R2, RPL5P16, XKR7, KCND2, ANP32CP, DCX,
C1QL2, RLIMP2, GRIN3A, RP11-365D9.1, DNTT, RP11-667M19.5, TSNAX-DISC1, NKX2-2, AVIL, TMEM25, ADAM11, CDH23, ELAVL4, SPPL2B, IQSEC3, LINC03052, RP6-60B16.1, TRAV40, VN1R76P, RP1-57E3.1, RP11-566K19.9, RP5-1033H2.1, MARK2P10, VDAC2P4, GRXCR1,
CTC-523E23.10, SPTBN4, GSG1L2, PRAMEF18, ODF1, CTD-2151A2.2, MTND3P10, RP11-718L23.1, TLX3, NEFL, FRG2EP, SLC25A15P3, OR13C3, RP11-101E5.7, GKN3P, H2AB2, CTD-2525I3.8, RP11-486E2.1, IL2, RP3-400B16.2, RP11-326L9.2, GCNT1P2, C10orf120, GTF3AP1, RP11-424M22.1,
CCNL1, RP11-788M5.3, TMBIM7P, RP11-514O12.4, CLEC18C, PSMA8, AC114783.1, GUSBP8, RP11-352B15.5, RP11-147B8.1, RIMBP2, CFAP251, RP11-121C6.4, KRABD5P1, NXF5, MTCO1P31, RP11-335L23.2, SLC4A1, ATP2B2, RP11-528A10.1, CTC-490E21.12, LACTBL1, ACTL6B, GPR88, CELA2B,
RP11-248E9.7, GPR156, KCTD9P6, CACNA1B, CH507-42P11.1, FOXN4, FMO8P, SRRM5, TMEM179, GON4L, AC009487.6, GRIN1, RPL12P9, CTB-88F18.4, KCNH2, RP3-450M14.1, FEM1A, MTCL3, KIF19, ISLR2, SYT9, RP11-112J1.3, OTOF, SETP22, RPF2P1,
HIGD1AP5, DPP10, CTC-447K7.1, RP11-780M14.1, YBX2P1, MED15P6, CDK5R2, MS4A12, OLIG3, PITPNM2, NEFM, STK25P1, GNAO1, SALL4P7, CXXC4, RP11-420O16.2, FCGR2A, LRTM2, NEXMIF, AC097533.1, KCNC1, CHRNB2, CICP5, KCNT1, MTND1P28,
RP11-550A18.1, CPLX3, RP11-289I10.2, SLC25A1P1, NLRP9P1, WBP1, RP11-463C8.4, IGBP1P1, RBMX, CICP26, RP11-183E9.2, CBX3P9, CBFA2T2, CTC-338M12.13, SEZ6, CDKAL1, TSSK1A, MYT1, IMPDH1P11, RP11-546B8.6, CHGA, TRIM74, FOXJ1, CTD-2049O17.1, CCAR1,
CHRNA3, PKIB, ONECUT2, INSRR, HS6ST1P1, ABBA01000934.1, CTD-2033D24.2, COX7A2P1, KRT18P33, HES6, RPSAP48, SLC35D3, BRD9P2, PDIA2, GOLGA8UP, GNL3, ASXL3, ASNSP6, AC078899.3, UNC79, RAP1GAP, SLITRK1, CHCHD2P9, MAP7D2, MGAT3,
KAAG1, ERVFRD-3, RP11-3M1.3, ASB15, VDAC1P8, RP11-312J18.5, LRRC38, SLC25A38P1, GCGR, BARHL1, KCNQ4, SALL3, RP11-38O23.4, IGSF21, RP4-785G19.2, ISL1, TPSG1, CTC-457E21.4, RP11-671E7.1, AC004381.8, ELAVL2, SEMA3E, PIEZO2, RCC2P6, RP11-701H24.9,
NOP56, GFY, PPIAP31, CATSPER4, UBAP2, NDUFV3, VWA5B2, BEST3, ILF2P2, SKOR1, LONRF2, ABHD17AP3, ACTG1P4, CD300C, ZSWIM5P1, OR7E90P, PRPH, DTX1, PCBP3, AC010900.2, ELOA3BP, CELF3, SCG3, CSH1, DPY19L2P1

Transcription factor: UNCX (UNC homeobox)
